Sweet syndrome
Rattus norvegicus, Rat Genome Database disease ontology annotations

A skin disease that is characterized by sudden onset of well defined tender plaques or nodules accompanied by fever, arthralgias, ocular inflammation, headaches and, rarely, oral or genital lesions.

Identifier: DOID:0080746
Synonyms: acute febrile neutrophilic dermatosis; AFND; Gomm-Button disease; PAAND; pyrin-associated autoinflammatory disease; SS
Parent terms: is a allergic disease; is a syndrome; is a Erythema
Evidence codes: ISO sequence orthology

Genes annotated directly (4):
- Dock11 (dedicator of cytokinesis 11): ISO from ClinVar
- Mefv (MEFV innate immunity regulator, pyrin): ISO from OMIM; ISO from ClinVar PMID:10090880
- Mmp2 (matrix metallopeptidase 2): ISO PMID:21658319
- Mmp9 (matrix metallopeptidase 9): ISO PMID:21658319
